Organism: Homo sapiens
Source: miEAA, GO Annotations indirect mature

microRNAs (50):
hsa-let-7d-5p, hsa-miR-10a-5p, hsa-miR-124-3p, hsa-miR-125a-3p, hsa-miR-128-1-5p, hsa-miR-128-2-5p, hsa-miR-129-5p, hsa-miR-140-3p, hsa-miR-1914-3p, hsa-miR-192-5p, hsa-miR-19a-3p, hsa-miR-19b-3p, hsa-miR-2113, hsa-miR-223-5p, hsa-miR-297, hsa-miR-299-3p, hsa-miR-3184-5p, hsa-miR-335-5p, hsa-miR-34a-5p, hsa-miR-34c-5p, hsa-miR-3613-3p, hsa-miR-3659, hsa-miR-3688-5p, hsa-miR-375-3p, hsa-miR-423-5p,
hsa-miR-4272, hsa-miR-4491, hsa-miR-449a, hsa-miR-449b-3p, hsa-miR-449b-5p, hsa-miR-4657, hsa-miR-4658, hsa-miR-4668-5p, hsa-miR-4743-5p, hsa-miR-4786-5p, hsa-miR-484, hsa-miR-5010-3p, hsa-miR-5194, hsa-miR-548au-3p, hsa-miR-552-3p, hsa-miR-567, hsa-miR-5693, hsa-miR-574-5p, hsa-miR-6074, hsa-miR-6734-5p, hsa-miR-6738-5p, hsa-miR-6781-5p, hsa-miR-6790-5p, hsa-miR-769-5p, hsa-miR-891a-3p

microRNA set: neuron spine (GO:0044309)
